Organism: Rattus norvegicus
Source: miRDB v6.0
Method: targets predicted by MirTarget, scored from 50 to 100; a score above 80 is most likely real

Predicted targets, score 80 to 90 (19):
- Ankrd17 (ankyrin repeat domain 17)
- Bcap31 (B-cell receptor-associated protein 31)
- Slc2a12 (solute carrier family 2 member 12)
- Trim31 (tripartite motif-containing 31)
- Larp1b (La ribonucleoprotein 1B)
- Txnip (thioredoxin interacting protein)
- Igf2r (insulin-like growth factor 2 receptor)
- Eny2 (ENY2, transcription and export complex 2 subunit)
- Zbtb39 (zinc finger and BTB domain containing 39)
- Slc25a4 (solute carrier family 25 member 4)
- Uba3 (ubiquitin-like modifier activating enzyme 3)
- Ppp1r9b (protein phosphatase 1, regulatory subunit 9B)
- Wee1 (WEE1 G2 checkpoint kinase)
- Cldn18 (claudin 18)
- Ahr (aryl hydrocarbon receptor)
- Plcl1 (phospholipase C-like 1)
- Ppp1r1c (protein phosphatase 1, regulatory (inhibitor) subunit 1C)
- Raf1 (Raf-1 proto-oncogene, serine/threonine kinase)
- Acsl4 (acyl-CoA synthetase long-chain family member 4)

Predicted targets, score 90 to 100 (1):
Api5

microRNA: rno-miR-352
